endoplasmic reticulum membrane
Sus scrofa, Gene Ontology annotations

The lipid bilayer surrounding the endoplasmic reticulum.

Identifier: GO:0005789
Synonyms: ER membrane
Parent terms: is a organelle membrane; part of nuclear outer membrane-endoplasmic reticulum membrane network; part of endoplasmic reticulum subcompartment
Child terms with annotated genes: glycosylphosphatidylinositol-N-acetylglucosaminyltransferase (GPI-GnT) complex (7); ER ubiquitin ligase complex (6); signal peptidase complex (5); oligosaccharyltransferase complex (16); fatty acid elongase complex (1); rough endoplasmic reticulum membrane (42); smooth endoplasmic reticulum membrane (7); dolichyl-phosphate-mannose-protein mannosyltransferase complex (2); SREBP-SCAP-Insig complex (3); sarcoplasmic reticulum membrane (24); VCP-NPL4-UFD1 AAA ATPase complex (6); Derlin-1-VIMP complex (1); Derlin-1 retrotranslocation complex (7); extrinsic component of endoplasmic reticulum membrane (1); GPI-anchor transamidase complex (5); MHC class I peptide loading complex (5); UDP-N-acetylglucosamine transferase complex (2); EMC complex (10); lumenal side of endoplasmic reticulum membrane (14); cytoplasmic side of endoplasmic reticulum membrane (47); endoplasmic reticulum tubular network membrane (5); perinuclear endoplasmic reticulum membrane (1); IRE1-TRAF2-ASK1 complex (4)
Aspect: cellular component
Evidence codes: EXP inferred from experiment; IBA biological aspect of ancestor; IDA direct assay; IEA electronic annotation; IMP mutant phenotype; ISS sequence or structural similarity

Genes annotated directly (19):
- CYP17A1 (cytochrome P450 family 17 subfamily A member 1): is active in, IEA | located in, ISS; IEA
- ATXN3 (ataxin 3): colocalizes with, IEA
- CH25H (cholesterol 25-hydroxylase): is active in, IBA | located in, ISS; IEA
- SLC39A7 (solute carrier family 39 member 7): located in, IEA; ISS | is active in, IBA
- MOXD1 (monooxygenase DBH like 1): located in, IEA | part of, IEA
- KDSR (3-ketodihydrosphingosine reductase): is active in, IEA; IBA | located in, IEA
- DPM1 (dolichyl-phosphate mannosyltransferase subunit 1, catalytic): is active in, IBA | located in, ISS; IEA
- PPP1R1B (protein phosphatase 1 regulatory inhibitor subunit 1B): colocalizes with, IBA; IEA
- ADIG (adipogenin): is active in, ISS | located in, IEA
- DPEP1 (dipeptidase 1): located in, IDA (part of epithelial cell of proximal tubule) PMID:17615681
- DDOST (dolichyl-diphosphooligosaccharide--protein glycosyltransferase non-catalytic subunit): located in, IMP PMID:11443278; IEA
- MSMO1 (methylsterol monooxygenase 1): is active in, IBA | located in, ISS; IEA
- TYRO3 (TYRO3 protein tyrosine kinase): located in, ISS
- INSIG2 (insulin induced gene 2): is active in, IEA | located in, ISS; IEA
- ERGIC1 (endoplasmic reticulum-golgi intermediate compartment 1): located in, IEA | is active in, IBA
- FMO1 (flavin containing dimethylaniline monoxygenase 1): located in, IDA PMID:7758472; IEA
- RPN1 (ribophorin I): located in, EXP PMID:7737165; IEA
- CYB5R3 (cytochrome b5 reductase 3): located in, IEA; ISS | is active in, ISS
- STING1 (stimulator of interferon response cGAMP interactor 1): is active in, IBA | located in, EXP PMID:20346968; EXP PMID:35584187; ISS; IEA

Genes annotated directly: located in, IEA (526):
LOC106505329, PIGW, GRAMD4, RAB21, MOSPD2, EMC6, PIGH, SREBF2, A0A8W4F9H1, CYP26A1, FMO5, CYP2U1, ALG13, ICMT, SURF4, VPS13A, TMED10, SERP2, LOC100525350, CLN3, HSD17B12, CYP2J93, SHISA5, EXTL3, CYP2S1,
CYBC1, TUSC3, LRAT, SEC22B, CLSTN1, CREB3L3, MOSPD1, SPTLC2, CDKAL1, CYP4A23, GET1, FXYD3, SHH, SEC16B, CLPTM1L, BECN1, LOC110255311, SEC31B, LRIT3, STX18, PGAP1, EMC3, STT3A, TAP1, PPP1R15A,
HM13, TMCO4, PEMT, ASPH, PIGL, LOC100739741, PLD3, CYP4V2, EMC2, ASPNAT, PLD1, TM4SF20, G6PC2, BAX, SELENOT, ORMDL2, A0A8W4FII9, PTGS2, FZD6, PTGIS, LOC110259328, ABCB6, UNC93B1, CYP26B1, TMEM147,
CISD2, MBLAC2, TMEM170A, ZDHHC2, SLMAP, DMPK, MARCHF2, CYP4A21, USE1, NR3C2, IHH, PANX3, TLR7, PIGS, SEC63, A0A287A0I2, DAD1, LOC110259329, DRD5, SEC22A, EIF5A, MR1, DISP3, CYP1A1, STBD1,
LRRC8C, OSBPL5, MEST, KDELR3, POR, RHEB, BNIP1, KCNK12, PDZD8, LOC110258087, A0A287B5X4, SMIM48, A0A8D0NP23, STT3B, CYP4A90, A0A287A3T4, CYP3A22, APOO, ATL3, LOC100518860, KDELR2, LOC110261221, GUCY2D, ATP2A1, POFUT4,
LOC102167481, VPS13C, ACSL1, MX1, MAN1B1, SRD5A1, CAMLG, TRIM13, LBR, NEU4, TRAM1, OSBP, EIF5A2, PNPLA7, LOC110255845, TMED6, CYP1A2, A0A5G2QCB1, SYVN1, TEX264, LRRK2, LOC110256581, PNPLA6, DNAJC16, TAPBP,
FICD, DUOXA2, CYP51A1, LOC100151788, PDCD6, TEX2, LMBR1L, STIM2, CYP2C293, GORASP2, SEC22C, MRAP2, CYP3A29, CYP4X1, ATG9A, ACSL6, SIGMAR1, OSBPL8, PIGX, ERGIC2, MMP23, NFE2L1, OSBPL3, DEGS2, SPCS2,
FLRT1, AGPAT3, ACSL5, GPER1, ATP10A, BSG, TMED5, ATL2, PIGU, EMC4, USP19, CLSTN2, CREB3L2, PTGFRN, VRK2, TMEM174, RHBDD1, LRRC8D, DDRGK1, SEC61A2, PSEN1, TAB1, TMEM43, SPTSSA, NAT8,
ERO1B, CYP2C49, CYP2J34, CYP4F55, SEZ6L, FLRT3, CREB3L4, FADS3, EXTL1, CYP2C301, SQLE, CARD19, A0A287BDP1, MYORG, CYP4F3, EMC1, A0A286ZQC2, CYP2G2, VCP, SSR1, TMED3, ATP10B, PLPP3, MAGT1, SSR2,
SSR4, ANKLE2, LOC102167784, TMED11, CYP1B1, SRI, GULO, G6PC3, MFSD2A, ERN1, RTN1, PLOD3, DERL1, LPCAT3, SORL1, SEC23B, LPCAT2, ANKRD13C, RDH10, RASGRP1, PIGQ, EXT2, TMEM238L, FKBP8, MARCHF5,
SEC23A, STIM1, CLSTN3, LTAP1, BFAR, PORCN, SRD5A2, TMED4, TMEM98, NOX4, TMEM38B, PIGP, CYP2C33, MLEC, SLC8A3, ERG28, CYP4B1, HSD3B7, PITPNB, SPTSSB, CYP2B6B, CYP4A24, RNF139, GRM6, DNAJC1,
PIGB, ALOX5AP, CALU, SEC24C, MBTPS1, PTGS1, TMEM86A, ALG14, ATF6B, SERINC1, UCHL1, ITPR2, DIPK1A, GPSM1, EPHX1, ORMDL1, TMEM39B, STIMATE, ATP6AP2, KTN1, TMX4, TLR8, KLHL14, OST4, SSR3,
BET1, UGT1A6, CERS5, CYP46A1, ATF6, A0A8W4FLU3, RPN2, PI4K2B, PMEL, SEC24D, EPM2A, UBXN4, DPAGT1, SEC24A, ELAPOR1, DHRS7, LOC100152536, ZW10, EGFR, TRIQK, CYP39A1, A0A8W4FI10, EDEM1, CYP2D6, GRIN1,
DPM2, AQP11, SRPRA, SEC11C, UGT2B31, TMEM35A, TLR3, HSPA5, OSTC, I3LIW4, SEZ6L2, A0A8W4F6U6, RETREG3, RPE65, A0A287A3B9, ATL1, LDAF1, STX17, SLC33A1, TRIM59, ALDH3A2, RAB43, UBE2J2, RNF26, RNF5,
RTN3, MBOAT2, MTOR, LMBRD1, EMC9, TMX1, FA2H, LTC4S, CYP2J33, SMPD5, GPAT3, NECAB3, CYP2F1, EIF2AK3, GSG1, CYP7B1, FAAH, CYP3A227, CYP2R1, FLRT2, SEC61G, RAB2B, DHH, DNAJC14, PNPLA8,
SLC17A3, CREB3, GRIN2B, MBOAT7, CTDNEP1, SEC61A1, CYP2C42, BOK, A0A286ZRB6, ABCD4, MAN1A1, XBP1, A0A8W4FHR4, VMA12, TMED9, A0A8W4FH73, GPX8, ABCD1, KCNK16, VKORC1L1, MRAP, RAB18, HSD3B1, RAB44, CERS3,
P4HTM, SEC61B, CD74, CREB3L1, HAS2, PARP16, GBA2, SERAC1, ERAP1, ALG10, TAP2, ATP10D, A0A8W4FKI0, POFUT3, GPAA1, SORT1, ZNRF4, EMC10, CYP2C297, EXTL2, PNLDC1, EXT1, GRAMD1A, OSBPL6, MCTP1,
SERP1, LOC100739101, CDC50B, NSDHL, ERN2, AMFR, TMEM214, PTDSS1, LRRC59, CERS2, MMGT1, YIF1B, SPTLC3, POMT2, SRPRB, ATG2A, SGPL1, SPPL2C, SLC10A7, DEGS1, SEC11A, TMEM151A, PIGA, CYP2A19, PML,
TMPRSS3, ELOVL7, HHATL, A0A4X1VS71, FMO2, REEP5, JPH2, RTCB, LOC102164641, ERMP1, SPCS3, DIPK1B, KDELR1, RNF43, ALG2, CD27, REEP6, PEX16, SLC36A2, FMO3, TMED1, MAPKAP1, LNPK, RIC3, LOC100524609,
OCA2, CERS6, MBOAT1, F1S3X0, ATP11C, ELOVL3, FMO4, ABCC12, SEC24B, CYP2J35, ZFYVE27, DUOXA1, PLPP2, ATG2B, LRRC8E, DIPK1C, DST, SEC31A, LOC110255237, TMED2, OTOF, PLPP6, LIMK2, SLC16A11, KLHL41,
PANX1, TMX3, FLVCR2, OSBPL7, ABCB9, ATP11A, PLD4, TREX1, SPINK5, ANKS4B, PTDSS2, LPGAT1, UBQLN4, GABARAPL2, RAB5IF, ALG1, ERAP2, DLG1, TMED7, MGST2, TRAF3IP3, RDH11, PANX2, ATP8B3, SEC16A,
ORMDL3

Genes annotated directly: is active in, IBA | located in, IEA (147):
A0A287A5H8, ABHD12, AGMO, ALG12, ALG5, ALG6, ALG9, ATP13A1, AUP1, AWAT2, BCAP29, BCAP31, BSCL2, CANX, CCDC47, CEPT1, CLCC1, CLGN, CPT1C, CYB561D2, CYB5A, CYP4F22, DCSTAMP, DERL2, DERL3,
DGAT2, DGAT2L6, DHCR7, DHRS9, DNAJB12, DNAJB14, DNAJC18, DOLK, DOLPP1, DPM3, DPY19L1, DPY19L3, ELOVL1, ELOVL2, ELOVL4, ELOVL5, ELOVL6, ERGIC3, ERLIN2, ERP44, ESYT1, ESYT2, ESYT3, FDFT1, FITM1,
FREY1, GDPD3, GHITM, GOSR2, GRAMD1B, GRAMD1C, HACD1, HACD2, HACD3, HACD4, HERPUD1, HSD11B1, HSD17B2, HSD17B7, IER3IP1, ITPR1, ITPR3, JPH1, JPH3, JPH4, LMAN2L, LMF1, LMF2, LOC100519283, LOC100623616,
LOC100624333, LOC100626015, LOC102161156, LOC102164050, LOC110259135, LRIT1, MARCHF6, MBOAT4, MIA2, MIA3, MLANA, MOGAT1, MOGAT2, MOGS, MYMX, NCLN, NUS1, PEDS1, PIGF, PIGN, PIGO, PIGV, PIGZ, PREB, RCE1,
RDH5, REEP3, REEP4, RETREG1, RETSAT, RHBDF1, RHBDF2, RNF180, RNF183, RRBP1, RTN2, RTN4, SAMD8, SARAF, SEL1L, SELENON, SGPP1, SGPP2, SLC27A4, SLC27A5, SLC35B1, SLC35G1, SLC37A1, SLC37A2, SLC37A3,
SLC39A13, SLC51A, SOAT1, SOAT2, SVIP, TBC1D20, TMBIM4, TMEM178A, TMEM208, TMEM213, TMEM39A, TMEM41B, TMTC2, TMX2, UFL1, VAPA, VMA21, WFS1, XK, XXYLT1, YIF1A, ZMPSTE24

Genes annotated directly: is active in, IBA | located in, IEA; ISS (10):
- ERO1A (endoplasmic reticulum oxidoreductase 1 alpha)
- FITM2 (fat storage inducing transmembrane protein 2)
- HMGCR (3-hydroxy-3-methylglutaryl-CoA reductase)
- HPD (4-hydroxyphenylpyruvate dioxygenase)
- SCAP (SREBF chaperone)
- SELENOK (selenoprotein K)
- TMBIM6 (transmembrane BAX inhibitor motif containing 6)
- TMCO1 (transmembrane and coiled-coil domains 1)
- VAPB (VAMP associated protein B and C)
- WDR83OS (WD repeat domain 83 opposite strand)

Genes annotated directly: is active in, IBA (53):
PGAP2 CHPT1 CALR SLC71A2 GRAMD2A A0A5G2QRP7 FNTA TEX261 LMAN2 ABHD12B GRINA FAXDC2 VTI1A SEL1L2 ATP13A4 CDS2 FAIM2 DNAJC25 I3LSU6 WASL LPIN2 SLC27A6 RNF121 GDPD1 LMAN1L
LOC100627175 A0A5G2R6L0 RETREG2 SLC35B2 VTI1B MYRFL SLC27A3 SLC35B4 A0A8W4FL82 FMN1 SLC27A1 A0A287AK90 SGMS1 RHBDD2 CNIH4 DPY19L4 TMEM258 TMBIM1 LMAN1 TAPT1 SGMS2 CALR3 CDS1 TRAM1L1 REEP1
LOC106507512 CYB561D1 TRAM2

Genes annotated directly: located in, IEA; ISS (14):
- CFTR (CF transmembrane conductance regulator)
- CYP2E1 (cytochrome P450 family 2 subfamily E member 1)
- CYP7A1 (cytochrome P450 family 7 subfamily A member 1)
- CYP8B1 (cytochrome P450 family 8 subfamily B member 1)
- DIO2 (iodothyronine deiodinase 2)
- DRD1 (dopamine receptor D1)
- HMOX1 (heme oxygenase 1)
- PIGK (phosphatidylinositol glycan anchor biosynthesis class K)
- PSEN2 (presenilin 2)
- RSAD2 (radical S-adenosyl methionine domain containing 2)
- SELENOS (selenoprotein S)
- SPCS1 (signal peptidase complex subunit 1)
- SREBF1 (sterol regulatory element binding transcription factor 1)
- TBXAS1 (thromboxane A synthase 1)

Genes annotated directly: is active in, IEA (7):
- GGCX (gamma-glutamyl carboxylase)
- HSD17B3 (hydroxysteroid 17-beta dehydrogenase 3)
- UBIAD1 (UbiA prenyltransferase domain containing 1)
- ARLN (allregulin)
- SLC26A9 (solute carrier family 26 member 9)
- TMEM68 (transmembrane protein 68)
- TMEM260 (transmembrane protein 260)

Genes annotated directly: is active in, IEA | located in, IEA (16):
- ZDHHC9 (zinc finger DHHC-type palmitoyltransferase 9)
- INSIG1 (insulin induced gene 1)
- PCYT1A (phosphate cytidylyltransferase 1A, choline)
- UBE2J1 (ubiquitin conjugating enzyme E2 J1)
- HHAT (hedgehog acyltransferase)
- POMT1 (protein O-mannosyltransferase 1)
- FADS2 (fatty acid desaturase 2)
- CIDEB (cell death inducing DFFA like effector b)
- B3GLCT (beta 3-glucosyltransferase)
- ALG3 (ALG3 alpha-1,3- mannosyltransferase)
- RNF170 (ring finger protein 170)
- FADS1 (fatty acid desaturase 1)
- VKORC1 (vitamin K epoxide reductase complex subunit 1)
- ARV1 (ARV1 homolog, fatty acid homeostasis modulator)
- DHDDS (dehydrodolichyl diphosphate synthase subunit)
- UXS1 (UDP-glucuronate decarboxylase 1)

Genes annotated directly: is active in, IBA; IEA | located in, IEA (7):
ALG11, ALG8, DGAT1, RFT1, SEC62, SELENOI, TM7SF2

Genes annotated directly: is active in, IBA; IEA (4):
- BNIP3 (BCL2 interacting protein 3)
- SC5D (sterol-C5-desaturase)
- SLC37A4 (solute carrier family 37 member 4)
- TMEM94 (transmembrane protein 94)

Genes annotated directly: located in, ISS; IEA (16):
- ARL6IP5 (ADP ribosylation factor like GTPase 6 interacting protein 5)
- ATP2A2 (ATPase sarcoplasmic/endoplasmic reticulum Ca2+ transporting 2)
- ATP2A3 (ATPase sarcoplasmic/endoplasmic reticulum Ca2+ transporting 3)
- CHRM3 (cholinergic receptor muscarinic 3)
- CYP21A1 (cytochrome P450 family 21 subfamily A member 1)
- DIO1 (iodothyronine deiodinase 1)
- FATE1 (fetal and adult testis expressed 1)
- GUCY2C (guanylate cyclase 2C)
- MGST1 (microsomal glutathione S-transferase 1)
- PLN (phospholamban)
- SAR1A (secretion associated Ras related GTPase 1A)
- SAR1B (secretion associated Ras related GTPase 1B)
- SCD (stearoyl-CoA desaturase)
- TLR9 (toll like receptor 9)
- TMEM14A (transmembrane protein 14A)
- TMEM86B (transmembrane protein 86B)

Further genes annotated to more specific terms (86):
- A0A8W4F6H6
- A0A8W4F7H8
- AFG2B (AFG2 AAA ATPase homolog B)
- AQP8 (aquaporin 8)
- CAMK2A (calcium/calmodulin dependent protein kinase II alpha)
- CAMK2B (calcium/calmodulin dependent protein kinase II beta)
- CAMK2D (calcium/calmodulin dependent protein kinase II delta)
- CAMK2G (calcium/calmodulin dependent protein kinase II gamma)
- CASQ1 (calsequestrin 1)
- CYB5D2 (cytochrome b5 domain containing 2)
- EMC7 (ER membrane protein complex subunit 7)
- EMC8 (ER membrane protein complex subunit 8)
- EPM2AIP1 (EPM2A interacting protein 1)
- FAF2 (Fas associated factor family member 2)
- FAM8A1 (family with sequence similarity 8 member A1)
- FKBP1A (FKBP prolyl isomerase 1A)
- FKBP1B (FKBP prolyl isomerase 1B)
- FTCD (formimidoyltransferase cyclodeaminase)
- GDF1 (growth differentiation factor 1)
- K7GLN3
- LOC100513601
- LOC100626428 (BOLA class I histocompatibility antigen, alpha chain BL3-7)
- LOC110256448 (phosphatidylinositol N-acetylglucosaminyltransferase subunit Y-like)
- MACO1 (macoilin 1)
- MAP3K5 (mitogen-activated protein kinase kinase kinase 5)
- NPLOC4 (NPL4 homolog, ubiquitin recognition factor)
- OS9 (OS9 endoplasmic reticulum lectin)
- OTULINL (OTU deubiquitinase with linear linkage specificity like)
- PDIA3 (protein disulfide isomerase family A member 3)
- PGRMC1 (progesterone receptor membrane component 1)
- PGRMC2 (progesterone receptor membrane component 2)
- PI4KB (phosphatidylinositol 4-kinase beta)
- PIGT (phosphatidylinositol glycan anchor biosynthesis class T)
- PIK3R1 (phosphoinositide-3-kinase regulatory subunit 1)
- PLOD1 (procollagen-lysine,2-oxoglutarate 5-dioxygenase 1)
- PLOD2 (procollagen-lysine,2-oxoglutarate 5-dioxygenase 2)
- PTPN1 (protein tyrosine phosphatase non-receptor type 1)
- RNF125 (ring finger protein 125)
- RPL10 (ribosomal protein L10)
- RPL11 (ribosomal protein L11)
- RPL14 (ribosomal protein L14)
- RPL22 (ribosomal protein L22)
- RPL23 (ribosomal protein L23)
- RPL27 (ribosomal protein L27)
- RPL29 (ribosomal protein L29)
- RPL31 (ribosomal protein L31)
- RPL32 (ribosomal protein L32)
- RPL35 (ribosomal protein L35)
- RPL36AL (ribosomal protein L36a like)
- RPL6 (ribosomal protein L6)
- RPS15 (ribosomal protein S15)
- RPS16 (ribosomal protein S16)
- RPS17 (ribosomal protein S17)
- RPS18 (ribosomal protein S18)
- RPS20 (ribosomal protein S20)
- RPS21 (ribosomal protein S21)
- RPS23 (ribosomal protein S23)
- RPS26 (ribosomal protein S26)
- RPS28 (ribosomal protein S28)
- RPS29 (ribosomal protein S29)
- RPS3 (ribosomal protein S3)
- RPSA (ribosomal protein SA)
- RYR1 (ryanodine receptor 1)
- RYR2 (ryanodine receptor 2)
- RYR3 (ryanodine receptor 3)
- SLA-1
- SLA-2 (swine leukocyte antigen complex, class I, member 2)
- SLA-3 (swine leukocyte antigen complex, class I, member 3)
- SLA-6 (swine leukocyte antigen complex, class I, member 6)
- SLA-7 (swine leukocyte antigen complex, class I, member 7)
- SLA-8 (swine leukocyte antigen complex, class I, member 8)
- SPPL2A (signal peptide peptidase like 2A)
- SPPL2B (signal peptide peptidase like 2B)
- SPPL3 (signal peptide peptidase like 3)
- SPTLC1 (serine palmitoyltransferase long chain base subunit 1)
- SRL (sarcalumenin)
- SUCO (SUN domain containing ossification factor)
- SYNE2 (spectrin repeat containing nuclear envelope protein 2)
- TMEM38A (transmembrane protein 38A)
- TMEM97 (transmembrane protein 97)
- TRAF2 (TNF receptor associated factor 2)
- TRDN (triadin)
- TTYH1 (tweety family member 1)
- UBA1 (ubiquitin like modifier activating enzyme 1)
- UBA52 (ubiquitin A-52 residue ribosomal protein fusion product 1)
- UFD1 (ubiquitin recognition factor in ER associated degradation 1)
